spinocerebellar ataxia type 18
Homo sapiens, GenCC gene-disease validity submissions

Identifier: MONDO:0011834

Genes (1):
- IFRD1 (interferon related developmental regulator 1): supportive (autosomal dominant, Orphanet)
